Organism: Rattus norvegicus
Source: miEAA, GO Annotations indirect mature

microRNAs (6):
rno-miR-181a-5p, rno-miR-30c-5p, rno-miR-30a-5p, rno-miR-30b-5p, rno-miR-34a-5p, rno-miR-145-5p

microRNA set: intrinsic apoptotic signaling pathway in response to hypoxia (GO:1990144)
